Transcription factor: ZNF880 (zinc finger protein 880)
Species: Homo sapiens
Database: ChEA3 tissue library, osteoblast
Content: genes co-expressed with the factor in samples of this tissue

Co-expressed genes (300):
DYNC2LI1, ZNF677, ZNF559, DLG2, RP11-219A15.1, ARL14EP, HYDIN2, ZNF529, KIAA1671, USP32P1, GRIK1, FGF14, CCDC144A, KRT16, FBXO25, LEPR, EFCAB7, LYPLAL1, ALG13, DRC11, CHMP2B, FOS, ADAMTS5, ANKRD29, TTC21A,
PPFIA1, DMGDH, ERMARD, ZNF320, ANK2, NME5, CRISPLD1, ZNF585A, SEPSECS, ZNF626, GALNT12, ZMYM6, ZC3H12B, SLC2A11, PLXDC2, FAM106A, PCNX2, ZNF570, ETNK1, RCOR3, ZNF667, IFT74, CARD6, MTCO3P2, PLA2G12A,
PRDX1P1, TPK1, CSTA, SCP2, COL11A2, PCGF5, TSGA10, SLC22A3, RASGEF1B, AC016717.1, N4BP2L1, PTPN4, DENND2C, CCNDBP1, CXCL16, STX7, CCDC66, CTBP2P5, ZNF135, RMDN2, CYP1B1, C19orf12, GPLD1, KCTD12, ZNF83,
BUD31P2, KRABD5, RP11-327P2.7, EPDR1, CTSO, ZNF846, ZNF280D, HSD17B3, NTRK2, RGS22, ANGPTL1, BX255923.2, CCPG1, BHMT, USP25, TMEM41B, UBL5P4, ZNF875, MTND4P29, EMC2, TANK, KIAA0319, NBPF12, MTND4LP7, C1orf216,
AC006548.19, FAM110C, ACOX2, LRRC37A3, RP11-967K21.2, AF011889.5, SETD6, SH3YL1, RP11-437B10.1, RPL7P4, PTPRK, BNIP3P39, LZTFL1, RP11-59K5.1, GPR33, BEAN1, CYP4X1, ZNF493, TIGD4, OR13C1P, CTB-16J4.1, AP000350.6, ZNF600, VPS41, FAM13B,
ATOSA, FANK1, DNAI4, RPL12P47, CYP2E1, ITGBL1, TCTN1, ZMYND15, LUM, ACOT12, BTLA, ZFP14, PHTF1, ZNF181, FNDC1, SLC22A2, HNMT, AKTIP, EGR2, RAB22A, LAMP5, STH, TTC19, IDS, SPIRE1,
ZNF566, C1DP3, CTC-512J14.1, FTLP19, OR13C9, RAC1P8, RP11-97I14.1, RP3-508D13.1, IGKV3D-7, IGLVV-66, RP11-1030E3.2, RP11-408A13.2, RP11-790J24.2, ZNF847P, ADGRG7, KCNH1, ENPP4, LURAP1L, SLC30A4, MYL5, EPM2A, GS1-124K5.10, MRS2, TXK, ZNF585B,
PIGB, ZNF701, RSL24D1P2, HSPE1P7, GARIN1B, GOLM2, RP5-933K21.2, PLEKHA3, ZNF415, RPL23AP40, RP11-452D12.1, ZNF28, LRRC2, SLC37A1, TK2, CDADC1, ENPP5, RPL19P1, ST8SIA1, ZNF641, CDC37L1, DEPTOR, OR2A7, ALDH5A1, CLN5,
ALPK2, SLC12A1, ZFP28, GNPDA2, TDRD6, PCDHB13, ZNF350, LACTB2, AC006509.7, NUDT19, LRRC28, CRB3P1, RP11-216P16.4, FBXL17, RAB11FIP1P1, BORCS7, RWDD2A, SPIN3, PRSS23, ZNF37A, QRICH2, ZNF365, KLF8, PTF1A, ANKRD6,
FAM90A14, ZNF333, STPG4, SLC25A36P1, EIF4EBP3, NADK2, SEPTIN10P1, RNFT1, VCAM1, SLITRK6, FAM135A, SLC30A1, AMY2B, ZNF347, RP11-927P21.5, RBM43, SEL1L, IFITM10, NQO2, GALNT16, CFAP206, CHCHD2P9, TANGO2, GXYLT2, MLLT10P1,
NEK11, NHLRC3, CCDC91, ATP1A2, PTPRVP, KRT16P3, GLRB, ALOX12, RRN3P1, JMY, RNF180, ZNF836, SETD6P1, SH3BP5, RP11-160C18.2, UNC5D, ISCA1, ARMC10, LPAL2, DNAJC24, IL1RAP, PURA, ZNF563, RNPC3, ZNF329,
PLEKHH2, TTLL9, CYP2F1, CIBAR1, CRYBB3, ARHGEF37, RP11-443P15.2, RP4-791K14.2, RP11-382B18.5, ARVCF, ORMDL1, TINAG, RP11-266K4.1, SERINC1, TAPT1, RNF170, TMEM231, BCKDHB, C18orf32, RP11-585F1.6, DDR2, HEXA, AC107982.4, ZNF234, RNF13
